Disease: congenital anomalies of the kidney and urinary tract
Species: Xenopus laevis
Database: Alliance of Genome Resources disease annotations
Description: A urinary system disease characterized by structural malformations in the kidney and/or urinary tract containing vesicoureteral reflux.
Identifier: DOID:0080205
Synonyms: CAKUT; congenital anomalies of kidney and urinary tract; CONGENITAL ANOMALY OF KIDNEY AND URINARY TRACT; MCDK; multicystic kidney dysplasia; non-syndromic renal or urinary tract malformation
Parent terms: is a kidney disease; is a vesicoureteral reflux
Child terms with annotated genes: congenital anomalies of the kidney and urinary tract 3 (2); congenital anomalies of the kidney and urinary tract 1 (2); congenital anomalies of the kidney and urinary tract 2 (7); renal coloboma syndrome (2); ureteropelvic junction obstruction (7)
Evidence codes: IEA electronic annotation

Associated genes (2):
- bmp4.L (bone morphogenetic protein 4 L homeolog): implicated via orthology, IEA based on BMP4 (Hsa)
- bmp4.S (bone morphogenetic protein 4 S homeolog): implicated via orthology, IEA based on BMP4 (Hsa)

Further genes annotated to more specific terms (11):
dstyk.L, dstyk.S, mmp9.2.L, mmp9.2.S, mmp9.S, nrip1.L, nrip1.S, pax2.L, pax2.S, tbx18.L, tbx18.S
